GO term: miRNA processing
Species: Candida albicans SC5314
Database: Gene Ontology annotations
Description: A process leading to the generation of a functional miRNA. Includes the cleavage of stem-loop RNA precursors into microRNAs (miRNAs). miRNAs are a class of small RNAs that primarily silence genes by blocking the translation of mRNA transcripts into protein, or by increasing the degradation of non-protein-coding RNA transcripts.
Identifier: GO:0035196
Synonyms: gene silencing by miRNA, production of miRNAs; microRNA biogenesis; microRNA processing; microRNA-mediated gene silencing, production of microRNAs; miRNA maturation; miRNA-mediated gene silencing, production of miRNAs
Parent terms: is a regulatory ncRNA processing
Aspect: biological process
Evidence codes: TAS traceable author statement

Genes annotated directly (1):
- DCR1 (ribonuclease III): acts upstream of or within, TAS PMID:19745116
